PMC2939720__F1
Homo sapiens, Harmonizome dataset PFOCR Pathway Figure Associations 2024

Viral hijacking of the host ubiquitin system to evade interferon responses (Pathway Figure Optical Character Recognition, )

Study: PMC2939720
Link: https://pfocr.wikipathways.org/figures/PMC2939720__F1.html
Set type: pathway
Association: protein-pathway associations extracted from figures in published literature
Measurement: association by literature curation

Genes (19):
- BST2 (bone marrow stromal cell antigen 2)
- TRAF3 (TNF receptor associated factor 3)
- STAT2 (signal transducer and activator of transcription 2)
- IRF9 (interferon regulatory factor 9)
- IFNAR2 (interferon alpha and beta receptor subunit 2)
- IRF3 (interferon regulatory factor 3)
- TYK2 (tyrosine kinase 2)
- IFNAR1 (interferon alpha and beta receptor subunit 1)
- JAK1 (Janus kinase 1)
- IRF7 (interferon regulatory factor 7)
- TBK1 (TANK binding kinase 1)
- MYD88 (MYD88 innate immune signal transduction adaptor)
- TLR3 (toll like receptor 3)
- TRAF6 (TNF receptor associated factor 6)
- STAT1 (signal transducer and activator of transcription 1)
- TLR7 (toll like receptor 7)
- ISG15 (ISG15 ubiquitin like modifier)
- TANK (TRAF family member associated NFKB activator)
- TLR9 (toll like receptor 9)
